Gene list: adenohypophysis morphogenesis
Species: Danio rerio
Database: FishEnrichr library Phenotype GeneRIF
Set type: genes linked to the term through PubMed papers that mention both

Genes (9):
eya1, pitx3, fgf3, sox4b, dmrta2, gata2a, ghrl, foxe3, pomca
